# DMHCA

Organism: Homo sapiens
Source: Probes & Drugs

Targets (4):
- DHCR24 (24-dehydrocholesterol reductase): cellular pActivity 9.15
- NPC1L1 (NPC1 like intracellular cholesterol transporter 1): cellular pActivity 5.51
- NR1H2 (nuclear receptor subfamily 1 group H member 2): cellular pActivity 6.91
- NR1H3 (nuclear receptor subfamily 1 group H member 3): biochemical pActivity 6.77; cellular pActivity 6.38
